regulation of protein import into nucleus
Saccharomyces cerevisiae S288C, Gene Ontology annotations

Any process that modulates the frequency, rate or extent of movement of proteins from the cytoplasm to the nucleus.

Identifier: GO:0042306
Synonyms: regulation of protein import into cell nucleus; regulation of protein transport from cytoplasm to nucleus; regulation of protein-nucleus import
Parent terms: is a regulation of intracellular protein transport; is a regulation of nucleocytoplasmic transport; is a regulation of protein localization to nucleus
Regulates: regulates protein import into nucleus
Child terms with annotated genes: positive regulation of protein import into nucleus (3); negative regulation of protein import into nucleus (1)
Aspect: biological process
Evidence codes: IMP mutant phenotype

Genes annotated directly (1):
- SLT2 (mitogen-activated serine/threonine-protein kinase SLT2): involved in, IMP (has input SWI6) PMID:20219973

Further genes annotated to more specific terms (4):
POR1, CLA4, SCS2, SKY1
